# PD230922

Organism: Homo sapiens
Source: Probes & Drugs

Targets (4):
- CYP2C19 (cytochrome P450 family 2 subfamily C member 19): biochemical pActivity 6.5
- CYP2C9 (cytochrome P450 family 2 subfamily C member 9): biochemical pActivity 6.15
- CYP2D6 (cytochrome P450 family 2 subfamily D member 6 (gene/pseudogene)): biochemical pActivity 5.0
- NPSR1 (neuropeptide S receptor 1): biochemical pActivity 4.9
